# mmu-miR-7051-3p

Organism: Mus musculus
Source: DIANA-TarBase v9

Targets supported by HITS-CLIP (22):
Sgpl1, Hyls1, Gspt1, Pdcd6, Gltp, Usp34, Cs, Eef1b2, Med31, Tpm3, Ttll4, Ddx54, Ftsj3, Cenph, Tlk2, Klhl21, Afg3l2, Tnks2, Zdhhc18, Nop2, Pom121, Itsn2
